microRNA set: cell morphogenesis involved in neuron differentiation
Species: Mus musculus
Database: miEAA, miRPathDB GO Biological process mature

microRNAs (3):
- mmu-miR-142a-5p
- mmu-miR-1949
- mmu-miR-3062-5p
